Organism: Homo sapiens
Source: Enrichr library Virus-Host PPI P-HIPSTer 2020
Set type: human proteins that interact, or are predicted to interact, with a virus or viral protein
Resource: http://phipster.org/

Genes (44):
- ABI2 (abl interactor 2)
- APP (amyloid beta precursor protein)
- BAG3 (BAG cochaperone 3)
- BAIAP2L1 (BAR/IMD domain containing adaptor protein 2 like 1)
- BRCA1 (BRCA1 DNA repair associated)
- CALM1 (calmodulin 1)
- CDC42 (cell division cycle 42)
- CDK2 (cyclin dependent kinase 2)
- CSNK2A1 (casein kinase 2 alpha 1)
- CTNNB1 (catenin beta 1)
- EP300 (EP300 lysine acetyltransferase)
- ESR1 (estrogen receptor 1)
- EZR (ezrin)
- FGB (fibrinogen beta chain)
- FN1 (fibronectin 1)
- HBM (hemoglobin subunit mu)
- HBQ1 (hemoglobin subunit theta 1)
- HSPA4 (heat shock protein family A (Hsp70) member 4)
- HSPA5 (heat shock protein family A (Hsp70) member 5)
- HSPA8 (heat shock protein family A (Hsp70) member 8)
- ING4 (inhibitor of growth family member 4)
- ING5 (inhibitor of growth family member 5)
- ISG15 (ISG15 ubiquitin like modifier)
- KALRN (kalirin RhoGEF kinase)
- MSN (moesin)
- NPM1 (nucleophosmin 1)
- PIK3R2 (phosphoinositide-3-kinase regulatory subunit 2)
- PSMD1 (proteasome 26S subunit, non-ATPase 1)
- PXN (paxillin)
- RAC1 (Rac family small GTPase 1)
- RAD23B (RAD23 nucleotide excision repair protein B)
- RHOA (ras homolog family member A)
- SPTBN1 (spectrin beta, non-erythrocytic 1)
- STAT1 (signal transducer and activator of transcription 1)
- STAT3 (signal transducer and activator of transcription 3)
- TRIM28 (tripartite motif containing 28)
- UBA52 (ubiquitin A-52 residue ribosomal protein fusion product 1)
- UBB (ubiquitin B)
- UBC (ubiquitin C)
- UBD (ubiquitin like modifier D)
- VARS1 (valyl-tRNA synthetase 1)
- YWHAE (tyrosine 3-monooxygenase/tryptophan 5-monooxygenase activation protein epsilon)
- YWHAQ (tyrosine 3-monooxygenase/tryptophan 5-monooxygenase activation protein theta)
- YWHAZ (tyrosine 3-monooxygenase/tryptophan 5-monooxygenase activation protein zeta)

Gene list: Middle East respiratory syndrome-related coronavirus nsp7 protein (gene: orf1ab)
